# Extracellular vesicle

Organism: Homo sapiens
Source: miEAA, RNALocate mature

microRNAs (84):
- hsa-miR-19a-3p
- hsa-miR-21-5p
- hsa-miR-1268a
- hsa-miR-378a-5p
- hsa-miR-183-5p
- hsa-miR-486-5p
- hsa-miR-505-3p
- hsa-miR-671-5p
- hsa-miR-1246
- hsa-miR-192-5p
- hsa-miR-125a-5p
- hsa-miR-106b-5p
- hsa-miR-339-5p
- hsa-miR-150-5p
- hsa-miR-20a-5p
- hsa-miR-361-5p
- hsa-miR-93-5p
- hsa-miR-23a-3p
- hsa-miR-143-3p
- hsa-miR-532-5p
- hsa-let-7g-5p
- hsa-miR-99b-5p
- hsa-miR-2110
- hsa-miR-1307-3p
- hsa-miR-4286
- hsa-miR-30e-5p
- hsa-miR-146a-5p
- hsa-miR-320a-3p
- hsa-miR-652-3p
- hsa-miR-484
- hsa-miR-152-3p
- hsa-let-7f-1-3p
- hsa-miR-222-3p
- hsa-miR-130b-3p
- hsa-miR-17-5p
- hsa-miR-193b-3p
- hsa-miR-425-3p
- hsa-miR-25-3p
- hsa-miR-132-3p
- hsa-miR-1260b
- hsa-miR-151a-3p
- hsa-miR-30b-5p
- hsa-miR-99a-5p
- hsa-miR-27b-3p
- hsa-miR-328-3p
- hsa-miR-92b-3p
- hsa-miR-149-5p
- hsa-miR-451a
- hsa-miR-126-3p
- hsa-miR-421
- hsa-miR-340-3p
- hsa-miR-30d-5p
- hsa-miR-23b-3p
- hsa-miR-744-5p
- hsa-miR-148a-3p
- hsa-miR-935
- hsa-miR-197-3p
- hsa-miR-196b-5p
- hsa-miR-30a-5p
- hsa-miR-423-3p
- hsa-miR-574-5p
- hsa-miR-10b-5p
- hsa-let-7b-5p
- hsa-let-7c-5p
- hsa-miR-191-5p
- hsa-miR-18a-5p
- hsa-miR-10a-5p
- hsa-miR-877-5p
- hsa-miR-27a-3p
- hsa-miR-22-3p
- hsa-miR-148b-3p
- hsa-let-7e-5p
- hsa-miR-185-5p
- hsa-miR-15b-5p
- hsa-miR-186-5p
- hsa-miR-26b-5p
- hsa-let-7a-3p
- hsa-miR-182-5p
- hsa-miR-1292-5p
- hsa-miR-221-3p
- hsa-miR-146b-5p
- hsa-miR-4454
- hsa-miR-374b-5p
- hsa-miR-31-5p
